Phenotype: normal protein localization during mitosis
Species: Schizosaccharomyces pombe
Database: PomBase single-locus phenotype annotations
Description: A cellular process phenotype observed in the vegetative growth phase of the life cycle in which cellular protein localization is normal (i.e. indistinguishable from wild type) during mitosis.
Identifier: FYPO:0004328
Synonyms: normal cellular protein localization during mitosis; normal protein localisation during mitosis during vegetative growth; normal protein localization during mitotic nuclear division
Parent terms: is a normal protein localization during vegetative growth
Child terms with annotated genes: normal protein localization to mitotic spindle (14)

Genes whose perturbation gives this phenotype (6):
- plo1 (Polo kinase Plo1): plo1-25 (unknown, Not assayed or wild type, microscopy) PMID:17032733; plo1+ (wild_type, Overexpression, microscopy) PMID:17032733
- spo12 (Spo12 family nuclear protein): spo12delta (deletion, microscopy) PMID:17032733; spo12+ (wild_type, Overexpression, microscopy) PMID:17032733
- cut1 (separase): cut1-205 (unknown, Not assayed or wild type, microscopy) PMID:17032733
- bir1 (survivin Bir1): cut17-275 (amino_acid_mutation, Not assayed or wild type, microscopy) PMID:18362178; bir1-8D (amino_acid_mutation, Not assayed or wild type, cell growth assay) PMID:20739936
- alp7 (kinetochore-associated protein Alp7): alp7delta (deletion, microscopy) PMID:17032733
- mob1 (Sid2-Mob1 kinase complex regulatory subunit Mob1): mob1delta (deletion, microscopy) PMID:10769201

Further genes annotated to more specific terms (13):
- ase1 (antiparallel microtubule cross-linking factor Ase1)
- dma1 (mitotic spindle checkpoint ubiquitin ligase Dma1)
- csi1 (protein Csi1)
- amo1 (nuclear rim protein Amo1)
- csi2 (protein Csi2)
- alp14 (microtubule polymerase alp14)
- mal3 (microtubule-binding protein Mal3)
- dri1 (RNA-binding protein involved in heterochromatin assembly Dri1)
- cut7 (kinesin-5 family plus-end directed microtubule motor, bimC subfamily Cut7)
- rad3 (ATR checkpoint kinase Rad3)
- dis1 (TOG/XMAP215 microtubule plus end tracking polymerase Dis1)
- cut2 (securin cut2)
- tel1 (ATM checkpoint kinase)
